Gene signatures from one study
Organism: Homo sapiens
Source: MSigDB 2026.2.Hs, chemical and genetic perturbations
Publication: Bilban M et al., PMID 16617321

Lipoprotein lipase (LPL) is a prognostic marker in B-cell chronic lymphocytic leukemia (B-CLL) related to immunoglobulin V(H) gene (IgV(H))mutational status. We determined gene expression profiles using Affymetrix U133A GeneChips in two groups of B-CLLs selected for either high ('LPL+', n=10) or low ('LPL-', n=10) LPL mRNA expression. Selected genes were verified by real-time PCR in an extended patient cohort (n=42). A total of 111 genes discriminated LPL+ from LPL- B-CLLs. Of these, the top three genes associated with time to first treatment were Septin10, DMD and Gravin (P</=0.01). The relationship of LPL+ and LPL- B-CLL gene expression signatures to 52 tissues was statistically analyzed. The LPL+ B-CLL expression signature, represented by 64 genes was significantly related to fat, muscle and PB dendritic cells (P<0.001). Exploration of microarray data to define functional alterations related to the biology of LPL+ CLL identified two functional modules, fatty acid degradation and MTA3 signaling, as being altered with higher statistical significance. Our data show that LPL+ B-CLL cells have not only acquired gene expression changes in fat and muscle-associated genes but also in functional pathways related to fatty acid degradation and signaling which may ultimately influence CLL biology and clinical outcome.

BILBAN_B_CLL_LPL_DN
Genes down-regulated in B-CLL (B-cell chronic leukemia) samples expressing high levels of LPL compared with those expressing low levels of the gene. Source: Table 1BS.
40 genes: ACAP2, ANXA1, ARGLU1, ARHGEF6, BIN2, CAPN3, CCNL1, CNTNAP2, DUSP1, DUSP22, EIF4A1, FCRL2, FGL2, FNBP4, FOS, FYN, GLRX, GOLGA8IP, H2BC8, HMGB2, HOMER3, ID2, IER3, JUNB, KLF4, KLRK1, MARCKS, MNDA, MS4A6A, MSL1, PMAIP1, PNISR, PRNP, RGS2, SAT1, SFPQ, SORL1, SRSF7, SUGP2, TCF7

BILBAN_B_CLL_LPL_UP
Genes up-regulated in B-CLL (B-cell chronic leukemia) samples expressing high levels of LPL compared with those expressing low levels of the gene. Source: Table 1AS.
63 genes: ABCA6, AGPAT5, AKAP12, ARMCX2, ATOX1, ATP6V0A2, AZIN1, BACH2, BCL10, BCL7A, BNIP3L, CCR7, CEACAM1, CPT1A, CREB3L2, CYP51A1, DIP2C, DIPK1A, DMD, DNMBP, ELMO1, FBXW11, FCER2, FLNB, FRY, GPR18, GSDME, HEATR1, HLA-DQA1, IGHD, IGKV1D-17, IGSF3, IRF4, JADE3, KANK2, KIAA0040, KLK2, LPL, MFAP1, MYBL2, NSF, OAS1, OAS2, PEG10, PIM1, PNMA2, RRBP1, SEPTIN10, SERINC5, SIAH1, SIT1, SLC23A2, SLC39A14, SOWAHC, ST6GAL1, ST6GALNAC4, TBC1D1, TLR7, TMEM140, TOP1, TRRAP, WSB2, ZFP64
